Organism: Homo sapiens
Source: miEAA, miRPathDB GO Biological process mature

microRNAs (1):
- hsa-miR-10b-5p

microRNA set: tumor necrosis factor secretion
